PD226322
Homo sapiens, Probes & Drugs

Targets (10):
- CYP1A2 (cytochrome P450 family 1 subfamily A member 2): biochemical pActivity 4.7
- CYP2C19 (cytochrome P450 family 2 subfamily C member 19): biochemical pActivity 4.8
- CYP2C9 (cytochrome P450 family 2 subfamily C member 9): biochemical pActivity 6.15
- CYP2D6 (cytochrome P450 family 2 subfamily D member 6 (gene/pseudogene)): biochemical pActivity 4.55
- CYP3A4 (cytochrome P450 family 3 subfamily A member 4): biochemical pActivity 5.0
- FTL (ferritin light chain): biochemical pActivity 4.55
- HSD17B10 (hydroxysteroid 17-beta dehydrogenase 10): biochemical pActivity 4.5
- POLB (DNA polymerase beta): biochemical pActivity 4.05
- TGR: biochemical pActivity 4.3
- TSHR (thyroid stimulating hormone receptor): biochemical pActivity 4.8
